ABarapapaa
Caenorhabditis elegans, WormBase anatomy annotations

embryonic cell

Identifier: WBbt:0006001
Parent terms: is a embryonic cell

Genes expressed here (5):
- egl-18 (Putative transcription factor egl-18): WBPaper00004833
- elt-6 (Transcription factor elt-6): WBPaper00004833
- hcp-3 (Histone H3-like centromeric protein hcp-3): uncertain, WBPaper00005281
- nhr-2 (Nuclear hormone receptor family member nhr-2): uncertain, WBPaper00002779
- pha-4 (Defective pharyngeal development protein 4): WBPaper00031983 | enriched, WBPaper00061340

Genes expressed here: WBPaper00040986 (6):
egl-27, eef-1A.1, dhhc-10, myrf-2, lin-26, C25D7.10

Genes expressed here: enriched, WBPaper00061340 (298):
C53C11.5 cdl-1 top-2 cyp-44A1 mis-12 W04A8.1 F53H1.4 rba-1 sas-7 spd-2 C50F4.6 K10D6.4 rsa-2 Y75B8A.18 F58H1.7 M01D1.12 grsp-2 hcp-6 C40A11.4 bath-38 hcp-2 lin-53 div-1 skr-20 F17A9.4
grl-11 atz-1 T12G3.4 ced-8 F26E4.7 F33H2.6 fbxb-45 rabr-1 hlh-2 fbxb-66 nhx-6 C05D10.4 hcp-1 hil-3 polk-1 fbxc-51 cyb-1 glit-1 T28C6.10 C07B5.8 smc-4 str-81 wee-1.3 C48D1.1 JC8.4
T10E9.2 C40A11.3 mcm-4 sgo-1 C03C10.2 lim-7 fzy-1 T02E9.5 his-3 skr-21 cks-1 sas-5 cest-17 vps-33.2 skpt-1 F28B4.4 efl-1 Y45G5AM.7 M03B6.4 crb-1 lam-3 his-32 T28B8.1 rga-4 wapl-1
dnj-27 mes-4 ugt-11 hlh-14 ate-1 ceh-34 Y46G5A.8 W01C8.5 T27F7.12 Y95D11A.3 chaf-1 sws-1 Y66D12A.24 hcp-4 Y69A2AR.28 ceh-45 phat-3 shc-2 smo-1 set-2 R05D3.8 C46C11.4 pafo-1 unc-61 set-1
ham-1 T25B2.1 JC8.7 ndc-80 ztf-11 igcm-4 czw-1 F33H2.3 pcaf-1 fat-4 ule-2 snr-3 csa-1 Y37E11AL.3 attf-2 ung-1 C05A9.2 swsn-2.2 pold-2 ZK643.2 T28C6.3 gcna-1 Y54G9A.9 pis-1 T05H4.11
tpxl-1 C40A11.2 sld-2 F40G9.5 F48E3.6 fbxb-77 lin-17 gmn-1 mcm-7 egl-44 cav-1 hil-2 F40G9.6 T16A1.10 snpc-3.4 knl-1 Y51H7C.15 fbxc-36 B0285.3 zen-4 psf-3 duxl-1 fbxl-5 fbxc-25 pif-1
F36H5.13 erl-1 C09G4.4 cec-3 cye-1 eya-1 citk-1 tost-1 Y106G6H.14 F53B2.8 zip-4 klp-19 ced-11 C08B11.9 ctf-18 bath-10 T26C12.3 cec-5 hrpa-1 T05H10.4 pri-1 Y106G6H.16 nop-1 clpf-1 rpa-1
hyls-1 mob-3 tofu-6 spdl-1 nhr-11 ect-2 ttr-54 Y4C6B.1 eak-4 lin-35 fcd-2 spig-12 C24H12.1 cdk-1 hlh-3 com-1 C45B11.6 Y94H6A.3 slc-17.2 C39B5.2 bmk-1 srlf-27 R05D11.9 rfc-1 ZK899.2
rfc-4 lon-2 Y39G10AR.9 ran-1 tass-1 kbp-2 his-7 htz-1 C29E4.12 Y17G9B.11 cyb-3 brd-1 knl-2 ZK836.3 his-24 F49E11.2 F54E7.9 C08F1.10 C40A11.6 cyd-1 cpsf-3 F53B2.5 sas-4 inx-2 gadr-3
hpo-12 fbxl-2 sto-1 elo-6 pcn-1 F54D5.9 him-10 tsr-2 cdk-7 smu-1 tsp-9 Y47D3A.1 mdf-2 pop-1 egl-1 fbxb-37 lgc-27 sfxn-2 T04H1.5 psf-2 pms-2 air-2 Y47G6A.31 dmd-5 smc-5
Y46G5A.7 mix-1 F26F4.8 swsn-9 exc-7 acs-4 igcm-3 rfc-3 tsp-13 aspm-1 R04E5.9 erh-2 cpf-1 ZK512.1 pir-2 orc-1 bub-1 toe-2 ctf-8 Y51H7C.10 ify-1 pch-2 pri-2 lipl-7 F14B4.1
citk-2 fbxc-34 fbxb-41 phf-5 F40G9.15 ZK930.6 zeel-1 F40F4.7 Y71F9AL.7 Y75B8A.23 fbxb-88 T04D1.2 T20G5.8 sre-36 fbxb-70 egl-46 nuc-1 fubl-1 C05B5.4 mat-3 K11G12.6 plk-1 cdt-1
